Maternal Imprinting MP:0003122
Mus musculus, Enrichr library MGI Mammalian Phenotype Level 4 2024

Set type: genes associated with a phenotype
Resource: http://www.informatics.jax.org/

Genes (22):
Mest Igf2 Sgce Airn Kcnq1ot1 Dio3 Snrpn Nnat Igf2r Peg10 Dlk1 a Meg3 Peg3 Magel2 Ndn Gnas GNAS-AS1 Mkrn3 Plagl1 Rasgrf1 Axin1
